Organism: Homo sapiens
Source: Harmonizome dataset DGIdb Drug Targets 2026
Set type: drug
Association: protein-drug associations by data aggregation and curation
Measurement: association by data aggregation

Genes (11):
MR1, CD1A, ITGAL, CD86, FCGR2B, ITGB3, ITGB1, CTLA4, CD4, ITGAV, FCGR3A

Gene set: ANTI-THYMOCYTE GLOBULIN
Link: https://dgidb.org/results?searchType=drug&searchTerms=ANTI-THYMOCYTE GLOBULIN
